Organism: Homo sapiens
Source: Enrichr library Rare Diseases GeneRIF Gene Lists
Set type: genes associated with a disease
Resource: https://www.ncbi.nlm.nih.gov/gene/about-generif

Genes (16):
- AKT1 (AKT serine/threonine kinase 1)
- BRAF (B-Raf proto-oncogene, serine/threonine kinase)
- CCL5 (C-C motif chemokine ligand 5)
- CCND2 (cyclin D2)
- GLI1 (GLI family zinc finger 1)
- JUP (junction plakoglobin)
- KIAA1549 (KIAA1549)
- MAP2K1 (mitogen-activated protein kinase kinase 1)
- MTOR (mechanistic target of rapamycin kinase)
- NF1 (neurofibromin 1)
- NOTCH3 (notch receptor 3)
- P2RX7 (purinergic receptor P2X 7)
- PTCH1 (patched 1)
- RYR1 (ryanodine receptor 1)
- SHH (sonic hedgehog signaling molecule)
- SIX3 (SIX homeobox 3)

Gene set: Optic pathway glioma
